Disease: bruxism
Species: Homo sapiens
Database: Rat Genome Database disease ontology annotations
Description: A sleep disorder that involves involuntarily grinding or clenching of the teeth while sleeping.
Identifier: DOID:2846
Synonyms: bruxism - teeth grinding; teeth grinding; teeth grinding disorder; teeth grinding disorders
Parent terms: is a tooth disease; is a sleep disorder
Child terms with annotated genes: Sleep Bruxism (1)
Evidence codes: IAGP association of genotype and phenotype

Genes annotated directly (16):
- TMEM208 (transmembrane protein 208): IAGP from ClinVar PMID:25741868
- ZBTB47 (zinc finger and BTB domain containing 47): IAGP from ClinVar PMID:25741868
- CDK13 (cyclin dependent kinase 13): IAGP from ClinVar PMID:25741868
- GNB2 (G protein subunit beta 2): IAGP from ClinVar PMID:25741868
- SLC12A2 (solute carrier family 12 member 2): IAGP from ClinVar PMID:25741868
- ITPR1 (inositol 1,4,5-trisphosphate receptor type 1): IAGP from ClinVar PMID:12824425
- STXBP1 (syntaxin binding protein 1): IAGP from ClinVar PMID:19557857
- ALX4 (ALX homeobox 4): IAGP from ClinVar PMID:19692347
- POLR3A (RNA polymerase III subunit A): IAGP from ClinVar PMID:25741868
- ZSWIM6 (zinc finger SWIM-type containing 6): IAGP from ClinVar PMID:25741868
- MKS1 (MKS transition zone complex subunit 1): IAGP from ClinVar PMID:16415886
- MECP2 (methyl-CpG binding protein 2): IAGP from ClinVar PMID:10508514; IAGP from ClinVar PMID:10767337
- RFT1 (RFT1 glycolipid translocator homolog): IAGP from ClinVar PMID:25741868
- CBS (cystathionine beta-synthase): IAGP from ClinVar PMID:10338090
- SBDS (SBDS ribosome maturation factor): IAGP from ClinVar PMID:12496757
- TRIO (trio Rho guanine nucleotide exchange factor): IAGP from ClinVar

Further genes annotated to more specific terms (1):
HTR2A
